# TBBT

Organism: Homo sapiens
Source: Harmonizome dataset DGIdb Drug Targets 2026
Set type: drug
Association: protein-drug associations by data aggregation and curation
Measurement: association by data aggregation

Genes (8):
NFKB1, KAT2A, USP1, ATXN2, ATAD5, VDR, NFE2L2, CYP3A4

Link: https://dgidb.org/results?searchType=drug&searchTerms=TBBT
